Organism: Homo sapiens
Source: Enrichr library Allen Brain Atlas 10x scRNA 2021
Set type: marker genes of a cell type
Resource: https://portal.brain-map.org/

Up-regulated or higher (124):
ABHD6, ABLIM3, ADORA1, AFG2A, ARHGEF10L, ARSB, ATXN2L, BTBD3, C3orf70, CASC15, CDYL, CHCHD6, CHD1L, CHMP2B, CPO, CRMP1, CXXC4, DAB2IP, DANCR, DHTKD1, DPY19L3, DSEL, EIF1B, ELMO2, FBXL4,
FERMT2, FEZ1, FGFR1, FRA10AC1, G2E3, GFM1, GLB1, GNA14, GOLGA3, GPC5, GPR12, GREM2, GRM4, GSAP, GSTCD, GUSBP11, HIP1, HOOK2, JADE1, LHFPL2, LIMA1, LINC00506, LINC00836, LINC01277, LINC01435,
LOC100130459, LOC101927026, LOC101927400, LOC101928095, LOC101928217, LOC101928948, LOC101929163, LOC101930053, LOC102724790, LOC102724802, LOC105369508, LOC105373866, LOC105374013, LOC105375485, LOC105379252, LOC105379290, LOC646214, LRRC1, LSM8, MAMDC2, MAP3K21, MB21D2, MID1, NEK11, NFE2L2,
NIPSNAP1, NMT2, NRP2, NTPCR, NXPE3, ORAI2, PANK1, PCED1B, PELI2, PHKA2, PIGL, PLEC, PLK2, PPFIA4, RAB24, RALA, RASGRP2, RFC3, RFPL2, RNF138, RORA-AS1, SCPEP1, SGPP2, SLC35A5, SLC35B4,
SLX4IP, SNX24, SNX5, SORCS2, STX17, STXBP4, TANGO6, TARS1, TET1, TIAL1, TMEM268, TPR, TPT1, TRIB2, TSPOAP1, TVP23C-CDRT4, UBE2Q2, USP12, USP46, USP6NL, WDFY2, WDSUB1, ZC3H6, ZNF800

Down-regulated or lower (19):
MLIP PTPRO LRRC8B SYN3 VWC2 MCTP1 ZEB2 SHISA9 GABRA4 LRRTM4 CIT TENM2 CACNB2 NETO1 ERG DOK6 EPHA6 MAST3 RXFP1

Set: Human Exc L5 FEZF2 PKD2L1
